p75ntr
Homo sapiens, Harmonizome dataset GeneRIF Biological Term Annotations

Set type: biological term
Association: gene-biological term associations from literature-supported statements describing functions of genes
Measurement: association by literature curation

Genes (32):
- TNFRSF1B (TNF receptor superfamily member 1B)
- NGF (nerve growth factor)
- MYCN (MYCN proto-oncogene, bHLH transcription factor)
- FAS (Fas cell surface death receptor)
- APP (amyloid beta precursor protein)
- PRKACB (protein kinase cAMP-activated catalytic subunit beta)
- SORT1 (sortilin 1)
- CNTFR (ciliary neurotrophic factor receptor)
- BFAR (bifunctional apoptosis regulator)
- CBL (Cbl proto-oncogene)
- TP53 (tumor protein p53)
- BDNF (brain derived neurotrophic factor)
- TLR4 (toll like receptor 4)
- ITGB1 (integrin subunit beta 1)
- CDKN1A (cyclin dependent kinase inhibitor 1A)
- NDN (necdin, MAGE family member)
- MAPK14 (mitogen-activated protein kinase 14)
- NTRK2 (neurotrophic receptor tyrosine kinase 2)
- PSEN1 (presenilin 1)
- MIR21 (microRNA 21)
- RHOA (ras homolog family member A)
- NTRK3 (neurotrophic receptor tyrosine kinase 3)
- SP1 (Sp1 transcription factor)
- HDAC1 (histone deacetylase 1)
- LINGO1 (leucine rich repeat and Ig domain containing 1)
- NTRK1 (neurotrophic receptor tyrosine kinase 1)
- NTF3 (neurotrophin 3)
- NTF4 (neurotrophin 4)
- HPSE (heparanase)
- PSIP1 (PC4 and SRSF1 interacting protein 1)
- GAP43 (growth associated protein 43)
- NGFR (nerve growth factor receptor)
